Organism: Homo sapiens
Source: Human Phenotype Ontology gene annotations

Genes with this phenotype in their diseases (1):
- PLD4 (phospholipase D family member 4): Systemic Lupus Erythematosus 18 (OMIM:621369, 1/1)

Phenotype: Glomerular endocapillary hypercellularity
Hypercellularity due to increased number of cells within glomerular capillary lumina, causing narrowing of the lumina.
Identifier: HP:0025363
Synonyms: Endocapillary hypercellularity
Parent terms: is a Abnormal glomerular capillary morphology
